GO term: dATP catabolic process
Species: Bos taurus
Database: Gene Ontology annotations
Description: The chemical reactions and pathways resulting in the breakdown of dATP, deoxyadenosine triphosphate (2'-deoxyadenosine 5'-triphosphate).
Identifier: GO:0046061
Synonyms: dATP breakdown; dATP catabolism; dATP degradation
Parent terms: is a purine deoxyribonucleotide catabolic process; is a deoxyribonucleoside triphosphate catabolic process; is a purine deoxyribonucleoside triphosphate catabolic process; is a dATP metabolic process
Aspect: biological process
Evidence codes: IEA electronic annotation; ISS sequence or structural similarity

Genes annotated directly (1):
- SAMHD1 (SAM and HD domain containing deoxynucleoside triphosphate triphosphohydrolase 1): involved in, ISS; IEA
